Atrophy
Homo sapiens, Harmonizome dataset HuGE Navigator Gene-Phenotype Associations

Set type: phenotype
Association: gene-phenotype associations by automated GWAS curation
Measurement: genetic association by text-mining

Genes (96):
- ABCA7 (ATP binding cassette subfamily A member 7)
- ACE (angiotensin I converting enzyme)
- ADH1B (alcohol dehydrogenase 1B (class I), beta polypeptide)
- ALDH2 (aldehyde dehydrogenase 2 family member)
- APOA1 (apolipoprotein A1)
- APOE (apolipoprotein E)
- ARMS2 (age-related maculopathy susceptibility 2)
- ARPP21 (cAMP regulated phosphoprotein 21)
- B3GAT1 (beta-1,3-glucuronyltransferase 1)
- B3GAT2 (beta-1,3-glucuronyltransferase 2)
- BCAN (brevican)
- BDNF (brain derived neurotrophic factor)
- BIN1 (bridging integrator 1)
- C9orf72 (C9orf72-SMCR8 complex subunit)
- CARD10 (caspase recruitment domain family member 10)
- CD14 (CD14 molecule)
- CD40 (CD40 molecule)
- CD58 (CD58 molecule)
- CETP (cholesteryl ester transfer protein)
- CFH (complement factor H)
- CHST10 (carbohydrate sulfotransferase 10)
- CLEC16A (C-type lectin domain containing 16A)
- CLU (clusterin)
- CNR1 (cannabinoid receptor 1)
- COMT (catechol-O-methyltransferase)
- CR1 (complement C3b/C4b receptor 1 (Knops blood group))
- CXCL8 (C-X-C motif chemokine ligand 8)
- CYP2C9 (cytochrome P450 family 2 subfamily C member 9)
- DIO1 (iodothyronine deiodinase 1)
- DIO2 (iodothyronine deiodinase 2)
- DISC1 (DISC1 scaffold protein)
- DRD1 (dopamine receptor D1)
- DRD2 (dopamine receptor D2)
- DRD4 (dopamine receptor D4)
- ESR1 (estrogen receptor 1)
- ESR2 (estrogen receptor 2)
- FAS (Fas cell surface death receptor)
- FGFR1OP2 (FGFR1 oncogene partner 2)
- GAB1 (GRB2 associated binding protein 1)
- GOLM1 (golgi membrane protein 1)
- GRN (granulin precursor)
- GSK3A (glycogen synthase kinase 3 alpha)
- GSTM1 (glutathione S-transferase mu 1)
- GSTT1 (glutathione S-transferase theta 1)
- HAPLN1 (hyaluronan and proteoglycan link protein 1)
- HAPLN2 (hyaluronan and proteoglycan link protein 2)
- HAPLN3 (hyaluronan and proteoglycan link protein 3)
- HAPLN4 (hyaluronan and proteoglycan link protein 4)
- HLA-DQA1 (major histocompatibility complex, class II, DQ alpha 1)
- HLA-DQB1 (major histocompatibility complex, class II, DQ beta 1)
- HLA-DRB1 (major histocompatibility complex, class II, DR beta 1)
- HTR1A (5-hydroxytryptamine receptor 1A)
- HTT (huntingtin)
- IL1B (interleukin 1 beta)
- IL1RN (interleukin 1 receptor antagonist)
- IL2RA (interleukin 2 receptor subunit alpha)
- IL7R (interleukin 7 receptor)
- LTA (lymphotoxin alpha)
- MAOA (monoamine oxidase A)
- MAPT (microtubule associated protein tau)
- MIF (macrophage migration inhibitory factor)
- MIR137 (microRNA 137)
- MMP7 (matrix metallopeptidase 7)
- MPO (myeloperoxidase)
- MT-TL1 (mitochondrially encoded tRNA leucine 1 (UUA/G))
- MTHFR (methylenetetrahydrofolate reductase)
- NCAN (neurocan)
- NOD1 (nucleotide binding oligomerization domain containing 1)
- NQO1 (NAD(P)H quinone dehydrogenase 1)
- NRG1 (neuregulin 1)
- OGG1 (8-oxoguanine DNA glycosylase)
- PARP1 (poly(ADP-ribose) polymerase 1)
- PAX6 (paired box 6)
- PCK1 (phosphoenolpyruvate carboxykinase 1)
- PCM1 (pericentriolar material 1)
- PICALM (phosphatidylinositol binding clathrin assembly protein)
- PSEN1 (presenilin 1)
- PTGS1 (prostaglandin-endoperoxide synthase 1)
- PTGS2 (prostaglandin-endoperoxide synthase 2)
- PTPN1 (protein tyrosine phosphatase non-receptor type 1)
- PTPN11 (protein tyrosine phosphatase non-receptor type 11)
- RPL5 (ribosomal protein L5)
- SDHC (succinate dehydrogenase complex subunit C)
- SLC6A3 (solute carrier family 6 member 3)
- SLC6A4 (solute carrier family 6 member 4)
- SORL1 (sortilin related receptor 1)
- TGFB1 (transforming growth factor beta 1)
- TLR4 (toll like receptor 4)
- TNF (tumor necrosis factor)
- TNR (tenascin R)
- TSNAX (translin associated factor X)
- TTR (transthyretin)
- UGT1A6 (UDP glucuronosyltransferase family 1 member A6)
- VEGFA (vascular endothelial growth factor A)
- ZNF224 (zinc finger protein 224)
- ZNF292 (zinc finger protein 292)
